# Natural killer T(NKT) cell, Breast, Triple-negative breast cancer

Organism: Homo sapiens
Source: CellMarker 2.0
Tissue: Breast
Condition: Triple-negative breast cancer

Marker genes (4):
- KLRD1 (killer cell lectin like receptor D1): experiment (PMID 32790115)
- CD3D (CD3 delta subunit of T-cell receptor complex): experiment (PMID 32790115)
- GNLY (granulysin): experiment (PMID 32790115)
- NCR1 (natural cytotoxicity triggering receptor 1): experiment (PMID 32790115)

Papers: Stromal cell diversity associated with immune evasion in human triple-negative breast cancer. The EMBO journal 2020 (PMID 32790115)
